Organism: Drosophila melanogaster
Source: FlyBase phenotype annotations (phenotypic class, or the anatomical structure affected)

Genes whose perturbation gives this phenotype (6):
- cas (castor): cas<24> PMID:35112131
- babo (baboon): babo<AΔ7> PMID:38913612; babo<AΔ9> PMID:38913612
- l(3)mbt (lethal (3) malignant brain tumor): l(3)mbt<ts1> PMID:38750349
- Gyc88E (Guanylyl cyclase at 88E): Gyc88E<V474M> PMID:39185012
- kuz (kuzbanian): kuz<e29-4> PMID:35112131
- RanGAP (Ran GTPase activating protein): RanGAP<9> (progressive, second instar larval stage, somatic clone) PMID:30549175; RanGAP<9> (second instar larval stage) PMID:30549175; RanGAP<327> (second instar larval stage) PMID:30549175; 2 more

Further genes annotated to more specific terms (32):
- wkp
- 26D19
- robl (roadblock)
- mbr (mushroom bodies reduced)
- Dhc64C (Dynein heavy chain 64C)
- mbm (mushroom body miniature)
- vvl (ventral veins lacking)
- kali
- Mcm3 (Minichromosome maintenance 3)
- 29B70
- Klc (Kinesin light chain)
- hbn (homeobrain)
- Atg1 (Autophagy-related 1)
- hrn
- Lis-1 (Lissencephaly-1)
- Ptp69D (Protein tyrosine phosphatase 69D)
- Lar (Leukocyte-antigen-related-like)
- bif (bifocal)
- chic (chickadee)
- Ptp10D (Protein tyrosine phosphatase 10D)
- Pen (Pendulin)
- Prosap (prosap)
- mbmC (mushroom body miniature C)
- amz
- Dr (Drop)
- shot (short stop)
- Rx (Retinal Homeobox)
- tll (tailless)
- lab (labial)
- Dscam1 (Down syndrome cell adhesion molecule 1)
- stan (starry night)
- ttk (tramtrack)

Phenotype: larval central brain
Larval brain excluding the optic lobes.
Identifier: FBbt:00047889
Parent terms: is a central brain; part of larval brain
Child terms with annotated genes: larval deutocerebrum (1); larval tritocerebrum (4); embryonic/larval mushroom body (28)
